# nucleosome

Organism: Candidozyma auris
Source: Gene Ontology annotations
Aspect: cellular component
Evidence codes: IEA electronic annotation

A complex comprised of DNA wound around a multisubunit core and associated proteins, which forms the primary packing unit of DNA into higher order structures.

Genes annotated directly: part of, IEA (18):
- B9J08_000855
- B9J08_002072
- B9J08_002073
- B9J08_003368
- B9J08_003369
- B9J08_003996
- B9J08_004754
- B9J08_005144
- B9J08_005145
- CJI97_000873
- CJI97_002263
- CJI97_002264
- CJI97_003443
- CJI97_003444
- CJI97_004027
- CJI97_004698
- CJI97_005228
- CJI97_005229

Identifier: GO:0000786
Parent terms: is a protein-DNA complex; part of chromatin
